# Duodenal Ulcer

Organism: Homo sapiens
Source: Harmonizome dataset CTD Gene-Disease Associations
Set type: disease
Association: gene-disease associations by manual literature curation
Measurement: association by literature curation

Adding UMLS CUI for Curling Ulcer C0013295. (Human Disease Ontology, DOID_1724)

Genes (28):
PTGS2, PSCA, NOS2, TGFB1, PLA2G4A, ABO, MPO, SLC22A2, TNF, IL1B, GAST, CYP2C9, HRH2, BAX, EGR1, CXCL1, HMOX1, CAT, SLC22A1, MMP14, IL6, IL10, IFNG, ICAM1, CXCL8,
EGFR, IL4, LTA

Link: http://ctdbase.org/detail.go?type=disease&acc=MESH:D004381
